Organism: Homo sapiens
Source: Gene Ontology annotations
Aspect: cellular component
Evidence codes: IBA biological aspect of ancestor; IDA direct assay; IEA electronic annotation; IPI physical interaction

Genes annotated directly (6):
- LAMTOR5 (late endosomal/lysosomal adaptor, MAPK and MTOR activator 5): part of, IDA PMID:22980980; IDA PMID:28935770; IPI PMID:28935770; IDA PMID:29123114; 4 more
- LAMTOR3 (late endosomal/lysosomal adaptor, MAPK and MTOR activator 3): part of, IDA PMID:20381137; IDA PMID:28935770; IPI PMID:28935770; IDA PMID:29123114; 3 more
- SLC38A9 (solute carrier family 38 member 9): colocalizes with, IDA PMID:25561175; IDA PMID:25567906
- LAMTOR2 (late endosomal/lysosomal adaptor, MAPK and MTOR activator 2): part of, IDA PMID:20381137; IDA PMID:28935770; IPI PMID:28935770; IDA PMID:29123114; 3 more
- LAMTOR1 (late endosomal/lysosomal adaptor, MAPK and MTOR activator 1): part of, IDA PMID:20381137; IDA PMID:28935770; IPI PMID:28935770; IDA PMID:29123114; 4 more
- LAMTOR4 (late endosomal/lysosomal adaptor, MAPK and MTOR activator 4): part of, IDA PMID:22980980; IDA PMID:28935770; IPI PMID:28935770; IDA PMID:29123114; 4 more

GO term: Ragulator complex
A vacuolar membrane-anchored guanine nucleotide exchange factor (GEF) complex for the Rag GTPases (Gtr1-Gtr2 GTPase complex GO:1990131) in TORC1 signaling pathway. In human, Ragulator is comprised of the membrane anchor subunit LAMTOR1 (Meh1p in S. cerevisiae, Lam1 in S. pombe), a GEF subunit LAMTOR2 ( Slm4 in S. cerevisiae , Lam2 in S. pombe ) , LAMTOR3 (no S. cerevisiae ortholog identified, Lam3 in S. pombe) , LAMTOR4 (no S. cerevisiae ortholog identified, Lam4 in S. pombe), and LAMTOR5 (no S. cerevisiae or S. pombe ortholog identified).
Identifier: GO:0071986
Synonyms: MAPKSP1/ROBLD3/C11orf59 complex; Rag GEF
Parent terms: is a guanyl-nucleotide exchange factor complex; is a membrane protein complex; part of vacuolar membrane
